chromatin binding
Dictyostelium discoideum, Gene Ontology annotations

Binding to chromatin, the network of fibers of DNA, protein, and sometimes RNA, that make up the chromosomes of the eukaryotic nucleus during interphase.

Identifier: GO:0003682
Parent terms: is a binding
Child terms with annotated genes: chromatin DNA binding (5); nucleosome binding (10); promoter-specific chromatin binding (2)
Aspect: molecular function
Evidence codes: IBA biological aspect of ancestor; IDA direct assay; IEA electronic annotation; ISS sequence or structural similarity

Genes annotated directly (4):
- DDB_G0269284 (hypothetical protein): enables, IEA
- sun1 (SUN domain-containing protein 1): enables, IDA PMID:18266910
- arpD (actin related protein 4): enables, ISS; IBA
- DDB_G0293138 (hypothetical protein): enables, IEA

Genes annotated directly: enables, IBA (34):
cdc45, DDB_G0267556, DDB_G0267904, DDB_G0269744, DDB_G0270664, DDB_G0271052, DDB_G0271292, DDB_G0274275, DDB_G0276977, DDB_G0277369, DDB_G0278269, DDB_G0278945, DDB_G0280079, DDB_G0280705, DDB_G0281521, DDB_G0283099, DDB_G0283681, DDB_G0284171, DDB_G0284275, DDB_G0285205, DDB_G0291894, DDB_G0292066, DDB_G0293012, DDB_G0293622, hcpA,
hcpB, hcpC, isw, nap1, paf1, polA1, rmp, smc2, taf2

Genes annotated directly: enables, ISS (4):
- ddx1 (DEAD/DEAH box helicase)
- guaB (IMP dehydrogenase)
- nhp6 (HMG1/2 box-containing protein)
- smc1 (structural maintenance of chromosome protein)

Further genes annotated to more specific terms (15):
trfA, DDB_G0277941, wdr13, spt6, pwp1, hira, ybl1, DDB_G0283687, DDB_G0284961, arpF, H1, spt16, DDB_G0283075, ssrp1, DDB_G0267732
